# urinary tract neoplasm

Organism: Homo sapiens
Source: Harmonizome dataset HPO Gene-Disease Associations
Set type: phenotype
Association: gene-phenotype associations by mapping disease genes to disease phenotypes
Measurement: association by data aggregation

An organ system benign neoplasm that is located_in the kidneys, ureteres, bladder or urethra. (Human Disease Ontology, DOID_731)

Genes (75):
- CDKN1B (cyclin dependent kinase inhibitor 1B)
- PDGFRL (platelet derived growth factor receptor like)
- DCC (DCC netrin 1 receptor)
- HRAS (HRas proto-oncogene, GTPase)
- MLH3 (mutL homolog 3)
- BUB3 (BUB3 mitotic checkpoint protein)
- BUB1B (BUB1 mitotic checkpoint serine/threonine kinase B)
- RAD54B (RAD54 homolog B)
- KLLN (killin, p53 regulated DNA replication inhibitor)
- FN1 (fibronectin 1)
- SLC49A4 (solute carrier family 49 member 4)
- GPC4 (glypican 4)
- MSH6 (mutS homolog 6)
- AAGAB (alpha and gamma adaptin binding protein)
- TP53 (tumor protein p53)
- HDAC4 (histone deacetylase 4)
- NRAS (NRAS proto-oncogene, GTPase)
- RNF139 (ring finger protein 139)
- CEP57 (centrosomal protein 57)
- RB1 (RB transcriptional corepressor 1)
- OGG1 (8-oxoguanine DNA glycosylase)
- LRRFIP2 (LRR binding FLII interacting protein 2)
- TSC2 (TSC complex subunit 2)
- SDHB (succinate dehydrogenase complex iron sulfur subunit B)
- FH (fumarate hydratase)
- MCC (MCC regulator of Wnt signaling pathway)
- DIS3L2 (DIS3 like 3'-5' exoribonuclease 2)
- EP300 (EP300 lysine acetyltransferase)
- SDHC (succinate dehydrogenase complex subunit C)
- KCNQ1OT1 (KCNQ1 opposite strand/antisense transcript 1)
- NOD2 (nucleotide binding oligomerization domain containing 2)
- APC (APC regulator of Wnt signaling pathway)
- GPC3 (glypican 3)
- TGFBR2 (transforming growth factor beta receptor 2)
- MET (MET proto-oncogene, receptor tyrosine kinase)
- BMPR1A (bone morphogenetic protein receptor type 1A)
- PTPRJ (protein tyrosine phosphatase receptor type J)
- AKT1 (AKT serine/threonine kinase 1)
- PRCC (proline rich mitotic checkpoint control factor)
- ATP7A (ATPase copper transporting alpha)
- WRN (WRN RecQ like helicase)
- VHL (von Hippel-Lindau tumor suppressor)
- PMS2 (PMS1 homolog 2, mismatch repair system component)
- STK11 (serine/threonine kinase 11)
- FGFR3 (fibroblast growth factor receptor 3)
- IGF2 (insulin like growth factor 2)
- PIK3CA (phosphatidylinositol-4,5-bisphosphate 3-kinase catalytic subunit alpha)
- BAX (BCL2 associated X, apoptosis regulator)
- WT1 (WT1 transcription factor)
- AXIN2 (axin 2)
- FERMT1 (FERM domain containing kindlin 1)
- EPCAM (epithelial cell adhesion molecule)
- COL14A1 (collagen type XIV alpha 1 chain)
- CDC73 (cell division cycle 73)
- TSC1 (TSC complex subunit 1)
- POU6F2 (POU class 6 homeobox 2)
- BMPER (BMP binding endothelial regulator)
- PTPN12 (protein tyrosine phosphatase non-receptor type 12)
- TRIM37 (tripartite motif containing 37)
- BRCA2 (BRCA2 DNA repair associated)
- KRAS (KRas proto-oncogene, GTPase)
- SDHD (succinate dehydrogenase complex subunit D)
- PTEN (phosphatase and tensin homolog)
- NSD1 (nuclear receptor binding SET domain protein 1)
- CTNNB1 (catenin beta 1)
- CDKN1C (cyclin dependent kinase inhibitor 1C)
- FLCN (folliculin)
- HNF1A (HNF1 homeobox A)
- TFE3 (transcription factor binding to IGHM enhancer 3)
- PALB2 (partner and localizer of BRCA2)
- BUB1 (BUB1 mitotic checkpoint serine/threonine kinase)
- H19 (H19 imprinted maternally expressed transcript)
- PMS1 (PMS1 homolog 1, mismatch repair system component)
- MLH1 (mutL homolog 1)
- MSH2 (mutS homolog 2)

Link: http://compbio.charite.de/hpoweb/showterm?id=HP:0010786
